Organism: Mus musculus
Source: miEAA, GO Annotations indirect mature

microRNAs (5):
- mmu-miR-758-3p
- mmu-miR-362-5p
- mmu-miR-324-3p
- mmu-miR-15a-5p
- mmu-miR-301b-3p

microRNA set: response to misfolded protein (GO:0051788)
